Organism: Homo sapiens
Source: Harmonizome dataset ChEA Transcription Factor Targets
Set type: transcription factor
Association: target gene-transcription factor associations from low-throughput or high-throughput transcription factor functional studies
Measurement: association by data aggregation

Genes (2060):
RASSF2 PARPBP CTBS DCTN6 ANKRD55 DHRS4 SRC CDR2 ZNF563 BPGM ZDHHC14 BUD23 BAG6 MTERF4 ALDH2 LASP1 PCP4L1 ZNF740 ATF4 KCTD9 TAF1C FAM114A1 DLGAP4 MST1R WDR20
SLC66A1 CLIP3 RPN1 USE1 ATP6V1A ZNF609 ADPRHL1 ESPL1 FLNC HYAL2 PTPRS LYSET CCT7 PSPH SCYL3 LRRC58 OSMR ANGEL2 GALNT4 CLINT1 KIFAP3 TFDP1 ZNHIT6 CHMP4B PACS1
PSKH1 CACNA1I TMEM50A CCNF TSPAN4 GSN MAU2 AHNAK SLC13A2 ZNF212 CYP26B1 CXXC1 CMTM4 TTC9C IPO11 PTPRK SHANK2 HCRTR1 SPINT2 YARS2 WBP1 REEP6 PHAX ECRG4 CAMK1
NR2C2AP MIEF2 WDR11 OSGEPL1 TNFAIP1 FAM20B SNX4 ABL1 SMC2 TERF2 RHPN2 DDX17 PNPLA1 SLF1 CDK5RAP2 MAN2B2 NCBP1 FAM91A1 POLB GNL3 MGARP DICER1 NFKBIL1 ELOA NGRN
PAIP1 TMEM192 ARIH2 HES5 PPP2CA SEMA6A FBXL13 IP6K2 UBB CCNO EGR4 TXNDC12 ANKRD37 SRPK1 AAK1 AGBL2 SPIDR CCRL2 CYBC1 ARSG ABCB9 TIRAP SEMA4B SLC68A1 CRTC1
MON1B HELT MAST1 ITGB3BP NET1 PRRT3 LCOR FKBP11 ATP6V0A1 SNX11 LPIN1 POLD4 RNASEH1 REXO2 SYNGR2 FOSL1 TTL SLC7A6OS FGF8 MAN2A2 TTC19 ZNF652 EDN1 AK3 MIER1
CENPP RNF40 NELFE PIGG LDHA TSSC4 PNKD ABAT F10 KCNK3 HUNK RUNX1T1 VPS9D1 RALGAPA2 POT1 NFU1 GJA4 STXBP2 EIF3J PCGF1 ARMC5 PLA2G2E TXNL1 LIAS TCTN1
COL18A1 ZNF281 ADSL SEPTIN7 SSH1 BCAS3 FBXW5 NFYB TRIAP1 CIC MRPL52 FKBP8 CAPN12 VPS26B SNX33 GALE AP4B1 HSP90B1 PITPNM2 LUZP1 OSTF1 SDHAF1 GRAMD1A TULP3 TRMT2A
GDPD5 FOXO3 PCSK7 RARA TSLIG3B ELP5 GLCCI1 GPR155 ZBTB9 TSPAN33 CASTOR3P PHYH ZNF276 FRRS1 AFG1L PMEPA1 PSMB10 GINS3 TXNRD1 CLASP1 PRIMPOL NIPA1 P4HA3 COA8 NDC1
RCAN3 TAB1 ARHGAP33 ITGB1BP1 KRT79 CLPTM1 ENTPD3 GALK2 NIBAN2 ICE2 NLRX1 ALKBH4 TAF6 LMO4 NEURL1B TRRAP SSNA1 PRDX6 HHAT UBALD2 GRIK3 TPCN2 DEPDC5 DES CLDND1
SPECC1L MNAT1 MTOR PELO DNAJB12 PON2 ASIC4 PITPNC1 FGF22 SLC25A37 SCMH1 NUTF2 CDCA7 NAXD TNRC18 LAMTOR2 LCORL ACTN2 MCC NCOA3 FAM53B ST14 TMEM33 PEX11B LAMB2
GDPD1 NIPSNAP2 PLEKHG5 TAF2 PACSIN1 XPO7 GIPC1 WNT2 OTOF ATP5MJ CAPN2 IMPDH2 MPC2 ANKRD16 KIF5A ERCC5 LRR1 TBP DHX40 MARCHF6 SAMD14 RAB24 MKRN2 TIMM17A TMED5
CHP1 TMEM134 CYS1 DNAJB9 SLC25A32 FAF2 SRSF3 PLGRKT LTA4H SF3B2 JDP2 TMTC4 IRF2BP1 RBM34 RAB4B NXT1 CHIC2 SELENOW FAM133B KLHL2 CREG1 JAK3 CPSF2 PDE4A ABCC10
FAM219B GTF3C2 PLEKHG6 EPHX3 SUDS3 PALS1 GGT7 NRN1L KYAT3 PPFIBP1 DNM3 MCCC2 ZMYND8 SNX24 SELENON PPM1G ZFP90 TIMM50 CNIH4 PXYLP1 SMPD3 APAF1 SPAG5 MED16 COX6B2
MIX23 BRPF3 SLC20A1 CDR2L TSKU RBM39 MYDGF ALAD THBS4 PIGO DDX1 SGPP1 VRK1 CITED2 BMP8A MICALL2 GMIP BHMT2 PTCD2 GPN1 YJU2 FKBP4 DAZL C15orf40 TMEM135
ERBB2 NEDD4 EIPR1 ATP5F1C PLEKHA3 MGP KANSL1L WDR24 SLC35D2 IL17RB MOGAT1 MRPS33 TTC1 LIG3 ITGA2B RTKN GLYR1 RPL18 PGM3 NMRAL1 CTTNBP2NL CWC15 SMPD2 NABP1 TRAPPC11
NKAPD1 NEURL2 SUN1 NAGK EXTL2 HIRA UBE2K MYSM1 TCF4 GOLGA4 STK31 HERC1 TTLL12 TBC1D22A YRDC SDK1 ENO2 MAPK8 MAVS CIAPIN1 RPL23 MAPK9 RCBTB1 GPX7 TDRD1
RNH1 PSMD8 SUGT1 TLCD3A DMTF1 UEVLD DIO1 DISP2 FA2H FNBP1 RNF185 OXR1 USP2 RBM42 DERL3 BOP1 ALDH1B1 AQP11 SERTAD4 ASCC2 GFRA3 PATL1 LIMD1 SPATS2L MIIP
KXD1 SAP30 SULT4A1 USB1 MIDEAS FSTL3 CAMTA2 SLC24A2 ELOVL4 ARVCF SCARF2 CLDN12 NEK9 VPS33B VKORC1L1 LHX1 GAS2 ACBD4 PTPRN2 CRTC2 GCC2 SLC12A9 ATRAID ABHD17C GGPS1
EIF2B1 GOT2 ARHGAP24 PALM2AKAP2 CYLD NWD1 AACS SBDS ZFP91 FURIN ARMH1 ZFAND4 RPL28 COX18 USP46 ELOB CRYAB PRDM5 UNC13A AP1M2 POLR1E DST TP53I11 NDUFC1 CD28
PAPSS1 MFHAS1 CXCL1 COXFA4L3 PRPF18 GPATCH2L FBXL2 VARS2 PARD6A HELLS ORMDL3 TOB1 VCPKMT ARL13B PPM1B B4GALT7 CASZ1 SLC2A4 REXO4 AARSD1 ZNF787 PIP4K2C SRBD1 ASH2L ATG16L2
ZBTB48 PDZD8 TOP3B MTA2 PLRG1 SH3GLB2 SLC25A26 ABCD3 NEK8 CDC42EP1 BCL9L MYO5B BRME1 TSPAN18 RXRG WDCP IPPK SPIRE2 SLC60A1 CMC1 SDHA SAAL1 DYNC2I1 EIF2AK1 TP53RK
ADAMTS15 USP38 MSANTD4 DGCR8 PMVK PRMT3 CMBL JOSD2 LTO1 CADM1 RTCB JPH4 WDR41 CLN5 TRMT112 CEP350 ETV3 CCDC117 ABHD11 KISS1R HAUS5 DHRS13 CDC26 R3HCC1L C7orf57
SMYD1 EIF2B3 ERN1 MEF2B HLF ANAPC13 SETD6 SEPTIN2 ARL2BP SLC12A4 IFT54 APMAP TTC3 RGL2 DHRS9 RAP1B SCLT1 ACTR2 ARRDC4 TREM2 B4GALNT2 AXIN1 DLG1 EML1 NSL1
ACP7 PACRG TMEM50B VPS4B BIRC5 ZKSCAN3 FRAT2 CFAP206 PROSER1 ZNF583 HAS3 LIG4 ORMDL1 XPC HSD17B7 SMIM12 ERAL1 ACTB EIF4ENIF1 SACM1L FRMD4A CIAO2B PRKCE CYP20A1 SLC17A5
MRPL15 TMEM216 TROAP RIPK2 DPP7 BAK1 SMG6 BIVM HSD17B14 BST2 KCNE1 ARHGAP19 SPTLC1 PSIP1 MEIS2 MTHFD2 CAPN15 ITGAV TXNDC11 RABL6 LYSMD3 EEA1 CZIB NMU AKT1
SLC25A16 GAS2L1 PLEKHM2 PSMB4 CLTB DNAJC9 CDC6 MYLK3 CACFD1 BLM HYPK HM13 REPIN1 NDUFV3 HABP4 SLC23A2 TMED1 RSAD1 TRIM35 ORC3 TMEM169 CDC42SE1 GRK4 ACBD5 WNT9B
ARID3B GABPB2 CNOT7 SCAF4 RAB14 SLC6A4 SLC40A1 PPP1CB PPHLN1 FN3K NDST1 AAR2 ATP5PF RBM19 SCT NBL1 CHTF18 ALG5 CHCHD1 NBR1 FPGS SSBP3 ZNF653 MEF2D KPNA2
PSME2 GPSM1 CD72 IRF8 THOP1 SDC1 UBXN7 BNIP2 AXL FGF3 NOA1 TOMM22 API5 UBAP2L MRPL43 HSP90AB1 ARCN1 IMPACT PCNX1 TUT7 ADORA2A ETF1 PPP1R1B DONSON PAPOLB
ARHGEF1 FOXM1 RAPGEF4 IL20RA C19orf47 PPP1R14A FOXN3 CFAP263 PPP2R2D B3GALT6 ZNF428 AGK HOOK2 KLF13 CACNA2D3 CHRND GGNBP2 ETS1 TTC32 TTC21B TTC39A RAD51 ZC3H10 MARCHF2 C11orf68
PARN DNHD1 IGHMBP2 AFF1 PITRM1 P2RX5 MCM3AP AFF4 CALM3 ABCF3 EXOC3 LLGL1 GMDS ABCD4 STIL ABI2 LRP5 PCGF5 CAPN5 TMEM151A LDB1 ICAM1 SMAP2 EIF2B5 TPP2
MAPDA SLC44A5 OOEP ESRP2 PSRC1 DYRK3 SNRPA1 COPS4 ROCK1 JMJD8 INPP5B CRACR2B HIGD2A POLR3G SNRNP48 PREB ARAP1 FAM161B STARD3NL ZNF511 TMEM229B SRPRA PIGV IFT140 CCNDBP1
STX8 SCRN3 FAM171B EIF2AK3 DIS3 ANKRD13A EPOP AP1M1 MPRIP GCAT TRPC4AP ERI3 TCEA1 RBM38 DUSP12 EFNA3 ACTR3B TPK1 TRAF6 SMC3 CELF1 ARHGAP11A CREBRF RNASE4 NKTR
WDFY1 CDNF NPLOC4 NUDT8 ABHD10 SEC22A MAP2K3 CCDC71 SLC25A30 NGFR SEC24A ZMAT2 NBAS SUGCT CRTC3 MVK TFAP4 TEX14 MTHFSD PPARD PDK2 DENND4A MGRN1 NME4 NAE1
COPRS MMP11 BTG2 WRNIP1 PGD MOB2 DDX18 DTYMK SEMA3B KIDINS220 MOSMO GTF2F2 PHF20L1 KDELR3 BOLA3 ATG13 EPS15L1 PUF60 YAP1 ROGDI C19orf12 STARD6 KPNA6 HINT3 DEPDC7
TAF4 TXNRD2 FIRRM MAFF KDM7A KTN1 AXIN2 GALNT2 CCNG2 SEPTIN14 CAVIN1 RCAN2 GK5 SMOC1 KCTD8 TPST1 MAN1C1 SPECC1 ODAD4 USF3 GRWD1 NXPH4 CHP2 POPDC2 NKX2-5
SAXO2 ZZZ3 IFT74 TNFRSF19 NR3C1 RHBDF2 ATF3 FLT3LG HSPBP1 NR3C2 GIGYF2 ATP1A1 PPP1R16A MED22 RPLP2 RPS17 SAMD4A NUDCD1 AP1B1 SEC11A DUT GFM1 DROSHA MORC3 SLC37A2
ZSCAN22 PLEKHA4 LYAR EME2 GFER NSRP1 PEX3 EXOSC4 SOCS2 RBBP5 SEC14L3 CASD1 SLC27A1 ABHD2 REEP2 RTN4 LIPE UBAP2 PAQR4 SUFU NAMPT BCL2 PALMD TRNAU1AP INTS14
RETREG1 PARM1 CTSZ ARPC5L MDM4 BANP RPS12 BBS9 CALR HMOX1 CNIH1 RNF181 PFKP TSGA10 MED25 NLN EDEM2 APPL2 TBC1D19 RMI1 FRMD6 NSMCE1 CCN5 ANAPC5 DTWD1
COPG1 ACBD3 PLEC FILIP1 CDC34 COMMD7 HDDC3 DHDH FSD1L RBM8A AGAP3 LAMTOR3 STK36 OTOA CBX6 RASL11A PRSS21 FAM163B CPEB4 HNRNPC FBXO43 CYRIB TRAPPC2L ATP6V1E2 GRAMD2B
FAM81A CIB2 CLGN SPAG4 TXN OTUD7B TACC1 FGD5 BMPER ADGRA3 ESRRG TAF8 ISL2 ECT2 PVALB HPS1 IKBKB NFRKB TMBIM4 DNAJC17 PTPRU RIPK1 ATP13A2 PI4KA PHLDB3
SNRPD3 CEP97 SLC48A1 TRIM25 LBR GGA3 THRAP3 MITD1 PARD6G EPHA8 FAM3C ESPNL ECHS1 TMEM126A UBXN1 A4GALT MLLT10 STAT3 NPL RIN1 ANKRD46 TM7SF2 FBXL8 ALDH1A3 MYO1C
VSNL1 OXLD1 OLFM1 PRMT5 SSU72 CPSF4 RBM43 HDAC2 NSUN2 TLR5 PFAS FOXP4 ASAP1 FMNL3 TRIM39 BAG2 HS6ST1 GNA14 ADRA1B BLOC1S5 GUCD1 CD55 TBC1D32 NRP2 PPM1H
SNUPN SARS1 PPARGC1A CPM FBXO22 ATXN1L CCDC142 FZD1 FBLN7 CRYZL1 TTC39C STARD13 SAXO6 MEF2C ATP11A GPR3 ACOT7 CBFA2T3 DNAL4 PABIR1 PRND BMP2K SLC50A1 E2F4 NUP88
PLXNB1 TRMT44 PPCDC MAP4K5 NUF2 CLIC4 DUSP19 SRRM1 MLLT3 ATXN7L1 NUP93 UBE2E1 CHMP6 LARP4 EIF5A2 ETFB PRSS35 SLC35D4 WDR54 KDM3A TTPAL MTIF2 RFESD PCYT2 CDK11B
NDRG2 ME2 XPO6 PSME4 UBR4 CNOT10 PAPLN ANAPC4 KHDC4 BRD9 ANKRD12 IGDCC4 DAAM2 PLAAT3 LYRM1 KATNA1 PNMT HNRNPM SEC13 WWOX SNAI3 NOMO1 SLC37A3 MDC1 DNAAF9
ARHGAP22 SPOPL LARP7 STAU1 HEATR5B MRPL28 PRMT9 MOCS2 FBXL20 TIMM44 RIC8A FHDC1 FBXO38 GSTM2 EXTL3 DGLUCY ANXA2 SMARCC1 OAZ2 SLC22A5 PYM1 ARID5B URM1 KLC2 OTOP2
OPRD1 DYNC2I2 P4HB SCO1 CTSD HPF1 PPIA C1orf216 TBC1D1 NOTCH1 KLHL31 HS3ST3B1 KRT18 AK7 CERS2 AAMDC SERP2 SLC39A9 IL11RA MEN1 POMK BDH1 UQCRQ SPART METTL15
USP4 MAPK3 PPID GFOD2 CBY1 ITPA ZMYND12 CRABP1 CTCF DDX39B MTMR9 PSMD5 GAMT PKIB VPS4A SLC35B2 HMGXB4 BTG1 EVA1B PODXL SSX2IP MFN2 AFMID GOPC SLC13A3
ALKBH5 MDN1 C9orf72 TANGO6 DDX54 SIRT6 TUBGCP5 CPT1C GPSM2 ATG16L1 SRSF7 PPP1R2 SMC6 ACVR1B TOR1AIP2 SLC41A3 TLE5 MUS81 MRPL1 PTGES3L TMBIM1 TSPAN15 KIZ ST3GAL2 CAV1
GNB2 DPH3 SH3D19 HERC5 LIMD2 STX18 SPMIP4 STEAP1 CUX2 CANT1 YWHAG CYP4V2 ZMYM2 EIF4EBP2 COBLL1 C11orf58 PSEN1 ABCF1 IL6 OXCT1 PPARA MMS19 C9orf50 SH3BGRL2 SOCS7
NDUFB6 TMC6 PGGHG DPAGT1 RPL22L1 TRAF3 ELP2 GUSB PRPSAP2 IFI35 AFAP1 NDUFB8 RAD51D TNFRSF12A MATN2 ATPAF2 KRTCAP2 SGMS1 DDA1 PIGQ HMGXB3 YIF1A MIEN1 SFXN1 SIKE1
DIMT1 LIF TMEM167A TPRKB METTL8 RAB13 FETUB TMEM132A MXD1 DAD1 OARD1 PPIF MTX2 PSMF1 ITPK1 RCOR2 DPF1 KIAA0319L DRAM2 GMNN LLPH VPS18 TRIM17 HNRNPU STRN4
DOCK6 DDX52 G2E3 EDNRA UCP2 UHRF2 EIF4EBP1 POFUT2 TOE1 INPP5A RPGRIP1L SARNP PLAAT1 BYSL PITHD1 SLC19A2 METAP1D OSBPL7 FGFR1 RAB37 GTF2E1 SRSF9 PIK3R1 LACTB2 FZR1
RRAGC BRI3 DNA2 GTF3C6 RGCC MED1 UBE4A CCDC126 ICMT RHOBTB2 SPMAP2L LTBR ITFG1 FNDC3B SLC25A22 MRPL13 KLF11 RSPO4 SNAPIN ZNF524 FKBP9 SRP19 AMPD2 IFT88 ARPC3
NABP2 VPS33A SLC36A4 PKD1 NDNF CAPZA2 PMS2 SKIC8 TM9SF3 STAU2 SCG5 FGF9 SOX6 URGCP OSBPL11 ZSWIM8 DGUOK ARF1 ITGA6 ACVR2B SLC2A6 SPG7 YPEL1 CHPF2 ZNF175
TET3 RSRC1 KDM2B SH2B3 DIP2B MICU1 CDC42 LZTS3 ADH5 DHDDS ZC3H12A MYBBP1A NUP153 NSUN5 ING3 UTP4 ERCC2 EHMT2 PGPEP1 GBP3 TMEM120B GLRX2 THRA MALT1 SDAD1
MAN1B1 PSMD6 CCDC50 PIGZ NDUFA11 FERMT2 SEC11C COQ2 SMG5 NADK PKIA RND1 EIF4G2 LYPLA1 U2AF1 ACAD8 DUSP7 IFIT2 NDUFAF2 BUD31 PFDN5 GABPB1 ZNF451 C1orf159 RSU1
SESN3 USP42 KCTD10 FARS2 WIF1 CEBPG PIGC CDKN1B DYNLRB1 ATG2A RTN4RL1 CCNJL KIF9 PLCB3 CCNL2 TRIB3 PODN SIAH1 NOL4L SIPA1L1 AZIN2 LAMTOR1 ECD MAP3K3 DDX5
YIPF3 PPP2R5D OTUB2 IDH3A HCN1 GHITM MBTD1 LARP1B LHX2 ABHD6 PCDHGC3 XRCC6 TAPBP ATG12 DNM1 LIN52 WASL PEDS1 HARS1 PPIL1 NCS1 RAF1 ILK LRRC8B MPHOSPH8
SCFD2 RTN2 TENM3 C11orf71 C17orf75 PLCL1 RMND5B SLC39A1 ZCCHC14 SSH3 NEDD1 UBE3D GDE1 RAP2A ATP6V1B2 CAB39L E2F6 THAP7 OAZ1 RAB12 KLHL12 HEATR5A CLCN6 PER3 ELAPOR2
TIMM23 NOLC1 ARFGEF2 C2CD5 STIMATE DCBLD2 GCHFR WIZ INKA2 ACOX3 TRIM68 CEND1 ZDHHC3 LMOD2 SIAE ADD3 ABHD12 KHSRP GHR CPLX3 TEAD2 CHEK2 PRPF4 LRFN4 NCOA2
ADAM9 TMEM70 F3 CADM4 PIP4P2 TMEM179 ACTC1 ANKRD13D PTRH2 GABARAPL2 TIPE2 ST3GAL5 FASTK BRD2 ZNF385B RAP1GAP C8orf33 CCND3 GATM AARS2 PPIC FAM174A CCDC69 GLIS1 ATRNL1
PSMB7 ZC3H8 LITAF INTS3 RHOC DDX55 KDM4C COQ8A ARHGAP31 SLC35B3 SELENOV PSMA5 MEGF9 ABLIM1 PPM1E SPTBN2 NFE2L1 ANTXR2 AGPAT2 FASN CYGB MAPK14 SLC31A2 AK5 OGDH
LMO7 BCLAF1 SYT15 SYVN1 PIAS2 PLEKHB2 STAMBP RXRB RASSF1 POLR2I STK4 CS XPO1 RAVER1 KCNH2 NECAB1 MRAS CDC14B ANKRD33 VMA12 SCYL1 C16orf46 CDV3 CSTF2T VPS52
BAIAP2 HERC2 FBXO10 MINK1 C18orf32 ZNF25 DAPP1 PODNL1 CCDC159 PAQR3 SLTM ZNF184 GART PXK ABCA1 CACNB1 RARB KNTC1 TTC13 VWA7 MSL2 C3orf52 LUC7L3 SPATS1 TGFBI
PSMD11 TXNL4A NTF4 DNAJA4 NRBF2 NDUFS3 ZCCHC9 NUB1 DENND1B ZNF189 EID3 KCNJ5 FAM135A MPIG6B FCHO1 BICDL2 MED31 YDJC GRID2IP TAX1BP3 VPS37D HNRNPUL1 ENGASE CNEP1R1 TMEM170A
ACTRT3 METTL4 ELOVL1 ALG6 GAA GLUD1 TMEM101 GATD1 LAMA3 QRSL1 H2AZ2 IL6R PSMD4 BOD1L1 ATXN3 S100A1 NDUFAF4 MAP3K4 EIF2B4 RPA2 RIMS4 KALRN MTMR10 CDK6 PPIL4
TXLNB IK SYPL1 CFAP20DC IPO4 TMEM121 PCBD2 ZNF142 SSMEM1 PLEKHG1 RBIS SERPINB1 MYL7 SLC26A9 TMPO POLDIP3 PABPN1 TIPRL SENP3 STAMBPL1 SORD RADIL EHMT1 C1QL3 PPM1D
SH3GL1 STARD4 DYNLT4 SFMBT1 SMIM15 CHD9 ATP5PO DDI2 ACCS GMFB FAAP20 NUP214 HOMER3 STAM TNFAIP8 SLC35E3 HDHD2 TSC22D4 ATP13A4 PHF7 HMCN2 CHST12 PPP1R3B HACD4 RFT1
AK2 MPDZ VSX1 HTRA2 TNFRSF13B COMTD1 RALY VPS25 DGCR6 CBX7 KIAA0930 CEP295 HSDL2 SFT2D2 ZNF546 B3GNT1 UBE2D3 ATAD2 FLOT2 USP32 ANKRD40 LRRC10 DENND10 WDR3 UBE2M
DNAJB2 ARHGAP8 SNX5 KLC3 JTB FGF18 SART1 ARFIP1 MAPK8IP3 COMMD5 TRAPPC8 TADA2A CKS1B EIF2AK2 GMCL1 KIF21B PFKFB2 ARL4A TYK2 TMEM128 ADPGK TRAP1 SMIM24 MGME1 EXOSC9
TFDP2 EZH2 MSH5 TM9SF1 XRCC5 FANCD2OS CEP41 ADRA2A ACP6 MCFD2 FCSK MICALL1 EPB41L2 THEM4 CFAP69 SCAF8 APBB3 RPL41 LRRK2 RTF2 MTUS2 CERS5 CARD19 ILKAP VPS28
SARAF GET4 GSPT1 DVL3 HAGH DDX23 VAMP5 ASB6 RAD9B XPOT KIFC1 ARK2N ARL5A PDIA5 ATP6V0C HOPX DDOST TSPO CHUK SEPTIN3 RPS23 CEP152 SEMA6C COLEC12 POLA2
ANO6 MDP1 WRAP53 IARS1 RNF125 PRPSAP1 SPINDOC BORCS5 FLRT2 GSTP1 DRD1 SCAMP3 SNRPD1 FOXK1 PRAG1 ITGB3 UBXN6 FZD6 SNAI2 AKT2 DOT1L LRRC27 C2CD2L C5orf63 GOLGA3
HSF2 CFAP96 LGR4 TANC1 KLHDC8B TTLL13 ST6GALNAC4 AK1 ZNF7 AOPEP RREB1 HEY2 TNPO1 NSG2 PREPL ENAH GNB4 ACER2 SUMO3 MACROD1 USP8 CYB561A3 LRRC8A RYR2 ZKSCAN8
CPT1A ZFYVE21 ECE2 CC2D1B PHKG1 FAM219A C2orf42 TACC3 YIPF5 ARL1 RICTOR DCTN2 TUBA8 GDF1 PTK2 DIPK2A TOM1 ZBED5 DDX21 ZSCAN29 POLR2J MIER3 MCRIP2 PPP1CA IER3IP1
DEF8 TAMALIN TBC1D10A RASGRP3 NFYC AQP3 STYXL1 CEP126 AATF TRIM56 MAP1A POFUT1 WSB2 TIMM8B TUBB SNAPC1 SLC67A2 PARP2 MCOLN1 FUT8 CSNK1E SLC29A1 IL17RD ZDHHC8 SPTBN1
FKBP1A PLEK2 ZNF213 AGL TUT1 DTX3L ACAP2 NRCAM ETAA1 MYL9 TEX12 TCP11L1 LSM14B GALNT18 TLE6 AAMP GATB CENPQ PAQR6 MYO1D ZFYVE16 ZFP36 PCNX3 DLK2 DLX4
TAOK3 TMEM106C TUSC3 SIL1 FBN2 DBF4 AGPS WBP11 ASPSCR1 TMEM45B ANGEL1 EIF4B SOD2 ZDHHC4 MRPL17 PUM2 SLC46A3 MAP3K12 LRRC8D SPATA24 UGGT1 DSTN MALL ZBTB7A WDR73
CTSH ATP6V0A2 LONP2 RBX1 NPRL2 RECK PPP1R14B ACYP2 ZHX3 C3orf38 ELF5 RRP1 CROT KIAA0319 ARHGEF10 TBPL1 BICD1 HTT ZNF316 ANKEF1 FMNL2 PTP4A1 TSPAN13 TJAP1 FRY
PDSS1 ARL6IP5 TCEA3 VAMP2 LRP8 VPS51 GPAA1 RPL3L STX2 ALS2CL CD81 PIAS3 STXBP6 PON3 AGFG2 C16orf89 MISO1 LRBA PEX19 CHAF1A POLR2A SPG11 NAA40 LAMTOR4 LMBRD2
TMEM107 FAM53C UCK1 SLC16A10 PRPF6 MAP9 TAL2 NLK IFRD2 HLA-A

Set: TBX5
T-box 5. This gene is a member of a phylogenetically conserved family of genes that share a common DNA-binding domain, the T-box. T-box genes encode transcription factors involved in the regulation of developmental processes. This gene is closely linked to related family member T-box 3 (ulnar mammary syndrome) on human chromosome 12. The encoded protein may play a role in heart development and specification of limb identity. Mutations in this gene have been associated with Holt-Oram syndrome, a developmental disorder affecting the heart and upper limbs. Several transcript variants encoding different isoforms have been described for this gene. [provided by RefSeq, Jul 2008] (NCBI Entrez Gene Database, 6910)
Link: http://www.ncbi.nlm.nih.gov/gene/6910
